# rhombomere 5 development (GO:0021571)

Organism: Danio rerio
Source: FishEnrichr library GO Biological Process GeneRIF
Set type: genes linked to the term through PubMed papers that mention both

Genes (16):
cdx1a cdx4 celf2 cxcl12a cyp26a1 cyp26b1 cyp26c1 egr2b fgf3 fgf8a hnf1ba mycn pcdh19 ppp1r12a spry4 tshz1
